# sec22ba

Organism: Danio rerio
Source: FishEnrichr library GO Biological Process 2018
Set type: genes annotated to a Gene Ontology biological process

Genes (29):
rab12, sar1b, bcap29, stx5al, tmed1a, tmed2, kdelr2b, tmed1b, ier3ip1, stx5a, sec13, uso1, tmed5, tmed4, kdelr2a, tmed3, mppe1, sec23ip, pgap1, pitpnm3, zgc:63863, tmed6, rab33ba, bcap31, copa,
tmed7, copg2, ddhd2, trappc6bl
